# Mesenchymal stromal cell, Bone marrow

Organism: Mus musculus
Source: CellMarker 2.0
Tissue: Bone marrow
Condition: normal

Marker genes (16):
- CD45RB: review (PMID 21196039)
- Cd34 (CD34 antigen): review (PMID 21196039)
- Itgb2 (integrin beta 2): review (PMID 21196039)
- Itgb1 (integrin beta 1 (fibronectin receptor beta)): reported as CD29; review (PMID 21196039)
- Thy1 (thymus cell antigen 1, theta): reported as CD90; review (PMID 21196039)
- Lepr (leptin receptor): experiment (PMID 33301706)
- Anpep (alanyl aminopeptidase, membrane): review (PMID 21196039)
- MHC class II: review (PMID 21196039)
- MHC class I: review (PMID 21196039)
- Cd79a (CD79A antigen (immunoglobulin-associated alpha)): review (PMID 21196039)
- Cd44 (CD44 antigen): review (PMID 21196039)
- Adipoq (adiponectin, C1Q and collagen domain containing): experiment (PMID 33301706)
- Cd14 (CD14 antigen): review (PMID 21196039)
- Vcam: experiment (PMID 33301706)
- Ptprc (protein tyrosine phosphatase receptor type C): review (PMID 21196039)
- Itgal (integrin alpha L): review (PMID 21196039)

Cell Ontology: CL:0000134
Papers: Markers of stemness in equine mesenchymal stem cells: a plea for uniformity. Theriogenology 2011 (PMID 21196039) | Heterogeneous bone-marrow stromal progenitors drive myelofibrosis via a druggable alarmin axis. Cell stem cell 2020 (PMID 33301706)
